microRNA set: LUC7L2
Species: Homo sapiens
Database: miEAA, miRTarBase mature

microRNAs (53):
hsa-miR-1304-3p, hsa-miR-4638-5p, hsa-miR-7-5p, hsa-miR-26b-5p, hsa-miR-335-3p, hsa-miR-3125, hsa-miR-373-3p, hsa-miR-29b-2-5p, hsa-miR-4775, hsa-miR-4794, hsa-miR-1307-3p, hsa-miR-6890-3p, hsa-miR-3129-5p, hsa-miR-6832-5p, hsa-miR-6741-3p, hsa-miR-936, hsa-miR-548h-3p, hsa-miR-365a-3p, hsa-miR-6859-5p, hsa-miR-548bb-3p, hsa-miR-26a-5p, hsa-miR-199b-3p, hsa-miR-6837-5p, hsa-miR-6887-3p, hsa-miR-548z,
hsa-miR-7113-5p, hsa-miR-4465, hsa-miR-6847-5p, hsa-miR-199a-3p, hsa-miR-4685-5p, hsa-miR-4735-5p, hsa-miR-30a-3p, hsa-miR-34b-3p, hsa-miR-30d-3p, hsa-miR-4772-3p, hsa-miR-3916, hsa-miR-6509-5p, hsa-miR-6513-3p, hsa-miR-222-5p, hsa-miR-4257, hsa-miR-767-5p, hsa-miR-4284, hsa-miR-1297, hsa-miR-6507-5p, hsa-miR-590-3p, hsa-miR-222-3p, hsa-miR-155-5p, hsa-miR-664a-5p, hsa-miR-548d-3p, hsa-miR-6823-5p,
hsa-miR-365b-3p, hsa-miR-30e-3p, hsa-miR-548ac
